Organism: Homo sapiens
Source: Probes & Drugs

Targets (4):
- CCNE1 (cyclin E1): cellular pActivity 6.31
- CDK2 (cyclin dependent kinase 2): cellular pActivity 6.31
- KIT (KIT proto-oncogene, receptor tyrosine kinase): biochemical pActivity 6.17
- FLT3 (fms related receptor tyrosine kinase 3): inhibitor; biochemical pActivity 8.7; cellular pActivity 8.7

Compound: compound 34f [PMID: 37535845]
